Organism: Mus musculus
Source: Gene Ontology annotations
Aspect: molecular function
Evidence codes: IDA direct assay; IEA electronic annotation; ISO sequence orthology; ISS sequence or structural similarity

Genes annotated directly (1):
- Glo1 (glyoxalase 1): enables, IDA PMID:18695250; IDA PMID:1914521; IDA (occurs in astrocyte) PMID:22171037; IDA PMID:566476; 7 more

GO term: lactoylglutathione lyase activity
Catalysis of the reaction: (R)-S-lactoylglutathione = glutathione + methylglyoxal.
Identifier: GO:0004462
Parent terms: is a carbon-sulfur lyase activity
